developmental and epileptic encephalopathy 62
Rattus norvegicus, Rat Genome Database disease ontology annotations

A developmental and epileptic encephalopathy characterized by onset of refractory seizures in the first weeks or months of life, severe to profound developmental delay, hypotonia, and impaired motor and cognitive development that has material basis in heterozygous mutation in the SCN3A gene on chromosome 2q24.

Identifier: DOID:0080420
Synonyms: DEE62; early infantile epileptic encephalopathy 62; EIEE62; SCN3A-RELATED NEURODEVELOPMENTAL DISORDER
Parent terms: is a early infantile epileptic encephalopathy; is a autosomal dominant disease; is a developmental and epileptic encephalopathy
Evidence codes: ISO sequence orthology

Genes annotated directly (1):
- Scn3a (sodium voltage-gated channel alpha subunit 3): ISO from OMIM; ISO from ClinVar PMID:16199547
